Gene class: Tricarboxylic acid cycle
Species: Homo sapiens
Database: Human Protein Atlas

Genes (25):
ACO1, ACO2, CS, DLAT, DLST, FH, IDH1, IDH2, IDH3A, IDH3B, IDH3G, KGD4, MDH1, MDH1B, MDH2, PDHA1, PDHA2, PDHB, SDHA, SDHB, SDHC, SDHD, SUCLA2, SUCLG1, SUCLG2
